TIM-1+ Regulatory B cell, Liver, Hepatocellular Cancer
Homo sapiens, CellMarker 2.0

Papers: Phenotypes, Functions, and Clinical Relevance of Regulatory B Cells in Cancer. Frontiers in immunology 2020 (PMID 33193391)
Tissue: Liver
Condition: Hepatocellular Cancer

Marker genes (2):
- CD38 (CD38 molecule): review (PMID 33193391)
- CD5 (CD5 molecule): review (PMID 33193391)
